# proteolysis

Organism: Schizosaccharomyces pombe
Source: Gene Ontology annotations
Aspect: biological process
Evidence codes: IBA biological aspect of ancestor; IEA electronic annotation; ISS sequence or structural similarity

The hydrolysis of proteins into smaller polypeptides and/or amino acids by cleavage of their peptide bonds.

Genes annotated directly (1):
- cym1 (metalloendopeptidase): involved in, IEA; ISS

Genes annotated directly: involved in, IEA (31):
cpy1 cut1 dpe1 dpe2 ecm14 fma1 fma2 gpi8 htr12 isp6 kex1 krp1 lap2 lon1 mas2 mmp1 mmp2 nep1 nep2 oct1 oma1 ppp16 psp3 qcr1 rpn12
ste24 sxa2 tpp2 ulp1 ulp2 yta12

Genes annotated directly: involved in, IBA (4):
dug1, icp55, pca1, xpa1

Genes annotated directly: involved in, IEA; IBA (13):
ape2, ape4, dpp1, dpp2, erm1, erm2, iph1, mde10, mud1, sxa1, yme1, yps1, ysp2

Further genes annotated to more specific terms (11):
- atg4 (Atg8 deconjugator Atg4)
- atp23 (peptidase Atp23)
- psd1 (phosphatidylserine decarboxylase Psd1)
- psd2 (phosphatidylserine decarboxylase Psd2)
- psd3 (phosphatidylserine decarboxylase Psd3)
- rbd1 (rhomboid protease)
- rbd3 (mitochondrial rhomboid family peptidase Rbd3)
- rce1 (CAAX prenyl protease)
- sec11 (signal peptidase subunit Sec11)
- SPOM_SPAC823.09C (threonine aspartase)
- ypf1 (aspartic endopeptidase Ypf1)

Identifier: GO:0006508
Synonyms: peptidolysis
Parent terms: is a protein metabolic process
Child terms with annotated genes: protein processing (29); membrane protein proteolysis (1)
